Transcription factor: ZSCAN9 (zinc finger and SCAN domain containing 9)
Species: Homo sapiens
Database: ChEA3, ARCHS4 co-expression library
Content: the 300 genes whose expression follows the factor's most closely across public RNA-seq samples

Co-expressed genes (300):
SOCS7, MLLT11, KLF11, TUBA1A, NREP, TUBB3, ZMYM1, FNBP1L, SPATA31F3, ATAT1, TUBB2B, SLC22A14, CRMP1, JPT1, CT47A6, WSB1, INA, SOX11, TAGLN3, DPYSL5, TRIM36, DCC, STMN1, NOVA1, TMEM35A,
TAF2, ZC2HC1A, HDAC2, TUBB, HSDL1, TSPAN16, PPM1J, GSTA4, TSSK6, ST8SIA2, POU3F4, RBFOX2, CEP170, YWHAQ, PAFAH1B3, KDM5B, SOX4, GNG3, MAGED4B, TMSB15A, MACROH2A2, UBE2E3, ELAVL4, GNG2, WDR47,
BLCAP, PCBP4, CDY14P, CDY23P, PKDREJ, STMN2, SMARCE1, MAGED4, CCDC187, TIA1, OR7E62P, EPM2AIP1, RCN2, PCDHB2, TTC3, FZD3, PKMP5, STMN4, ELAVL2, IP6K2, DLX1, KLHL7, HMGCR, PJA1, MAP2,
CCNJ, UGT2A2, NFXL1, ZNF254, MAP1B, TPGS2, RUFY3, BEX4, GDAP1, CDH2, MARCHF6, MSANTD3-TMEFF1, PKIA, ZFHX4, HACD3, ZMYND8, TCF12, DPYSL4, CD200, RND3, CAPRIN2, H3-3A, CXADR, RAE1, SEMA3A,
ELP6, SSBP2, SRP9, FDFT1, MAP6, MORN4, SIGLECL1, ZNF821, ZNF738, ZNF300, GPC2, RGMB, LHX6, PHF21B, SLC17A6, DLX2, MAPK8, MAGED1, DYNC1I2, PFN2, GDAP1L1, CIMAP1C, HNRNPA1, DLX5, PTPRO,
ZNF195, NIPSNAP1, TMTC4, CSRNP3, RBM4, RTN1, KLHL13, BTF3L4, HIGD1C, SPACA4, TUBB2A, PIK3R3, ACTL6B, CCDC92B, TMEM200C, SYCE3, CCDC112, HCN3, COMMD9, FXYD6, NOL4L, CXXC4, DDAH2, CBX5, TSPAN5,
IGFBPL1, PHF6, UCHL1, ZNF608, AMZ2P1, ATXN7L3B, VN1R20P, IPPKP1, NUDT11, MSMO1, BRD3, REM2, TMEM169, SNAPC3, B2M, PGBD1, TRO, ZKSCAN1, DNAJA1, GEMIN2P2, TCEAL7, ZNF512, LUC7L, ACTG1, MEX3A,
NUP93, ZNF84, KLHL23, TMSB15B, SVBP, TERF2IP, DYNC1LI1, ASXL3, RSRC2, SCHIP1, EIF3L, TP53BP1, RBM4B, SP9, DCAF7, ZC4H2, HNRNPC, OLA1, TMEM163, EIF1B, ANXA2P1, MATCAP1, NCBP2, REEP1, AASDHPPT,
CRB1, BAZ2B, GREB1L, DTD1, USP11, PTBP2, BSCL2, LRRC49, FSD1L, ARL4D, MAGED2, LHX8, MYT1, HSBP1, ABI2, OR2T35, ZNF197, ISLR2, TCAF1, ARMCX1, ANXA11, ANKRD46, SQLE, FADS1, NARF,
SUMO2, RRAGB, DUXAP5, DISP3, PLEKHA8, MPP3, PNMA1, TXNDC16, PBX3, ENO2, CCNB1IP1, GDI2, CLASP2, TLE5, BEX1, HNRNPH3, SLC16A14, CCDC184, CACFD1, ROBO1, ZNF138, SEC61A2, TUT4, PAK5, BRD3OS,
CRACD, MARCKSL1, KLC1, ERV3-1, ARPC1B, MRPL42, ZNF322, ACVR2A, PARP2, KIDINS220, CCDC15, HSF2, ELMOD3, RO60, DLL3, KBTBD6, CAPRIN1, ING4, STOX2, MAGEH1, FUBP1, DLL1, ZNF627, MAGEL2, WASF1,
SPAST, BEND5, CD24, SKIDA1, FRYL, STARD3NL, POLB, EPHB1, GAP43, SKA2, CILK1, TOX3, LRRC40, OAZ2, NUDT10, DAAM1, PRPSAP2, KATNBL1, NNAT, ENAH, USP9YP8, VEZT, SCN3A, DNAJC18, CHD7
